Transcription factor: DMRTC2 (DMRT like family C2)
Species: Homo sapiens
Database: ChEA3 tissue library, osteoblast
Content: genes co-expressed with the factor in samples of this tissue

Co-expressed genes (300):
RPS4XP15, ZFHX2, SRP68P3, OCLM, RAB28P5, RP11-712B9.5, TAS2R10, UBE2FP3, RNF146, PLCH2, B3GAT2, ZFP28, FSTL1, AC013429.4, OR13E1P, MESTP4, C2orf66, RP11-561B11.2, GOLGA2P9, ADAMTS19, NDUFA3P1, CTD-3030D20.1, GDF6, SERINC1, TM2D3,
AC104057.1, RP11-589M4.4, RIMS1, RP1-290F12.3, RP11-49C9.2, LYPLA1P3, ZSCAN1, CLCC1, TMEM267, RPS11P5, PRKACB, RP11-697E2.9, GPLD1, ITFG1, RP11-574K11.27, FAM90A11, LTBP1, ATAD1, SCN9A, NECTIN3, LL0XNC01-116E7.1, HSFY2, VPS13A, ALDH5A1, RPS4Y2,
WBP1L, OIT3, CCN2, MARCHF6, PTPRM, TRIM62, ZNF45, RANBP17, PLEKHA1, FNDC9, PCDHB15, GPR107, RP11-419C19.1, LIG4, SPAAR, GOLGA8Q, RPL21P5, CROT, AC084219.2, DPY19L4, CD58, RP11-508N22.9, RIC1, ZNF287, NDFIP1,
CTC-281F24.5, ZNF528, MOSMO, CDSN, CICP16, CLDN18, LLNLR-285B5.1, JCAD, SPIN3, ATP6AP2, ATF6, RP3-407E4.2, CNEP1R1, RP11-126O22.3, SLC37A3, AC018696.4, CH17-333M13.2, IFNAR1, ZNF181, AC009963.5, NCOA7, PIGG, TRAF1, FBN1, FAM8A5P,
MOSPD2, SLC9A6, RNF212B, EEF1DP8, NPR3, IGF1R, IL1RAP, RPL35AP35, CYP2R1, AC011998.4, AC027124.2, CYCSP33, RP11-267M23.5, RP11-339D20.1, RP11-489C13.1, RP11-701B6.1, TRBV5-3, RP11-263K4.1, RNF170, ADCY6, ZDHHC17, RP11-517P14.7, RP11-178C3.7, RPL39P6, RAB1C,
ZNF565, SLC35B3, TERF1P2, PJVK, RP11-710M11.1, RP11-182J1.14, RPS26P52, ZNF134, RPS11P1, HIGD1AP11, RPL12P22, EPB42, SERINC3, BTRC, RPL12P47, CUL3, RNF103, ZFP2, OVCH2, TIGD7, POGLUT1, NPHP3, TMEM184C, MTND4LP7, PRB4,
ZNF449, PCDHB14, ARHGEF37, RP11-296I10.5, MAP9, MAP1LC3B, RP11-807C20.2, TMEM167B, ZNF112, RAP1GDS1, AL031601.5, KRT18P3, LAMA5, RTN4, MYLK4, PALLD, KIAA0232, PCDHA6, CALD1, RP11-439I14.1, SSPN, BAG2, PPM1B, VN1R11P, KLHL10,
RP11-397J20.1, PON2, RNF217, DNAAF9, ZNF418, ZMYM5, CTTNBP2NL, SLC35A1, PRKN, ZNF154, RP11-13A1.2, EIF3KP2, LRRC37A6P, ARMCX3, ANXA9, RP11-250H24.6, GNAQ, TNFRSF25, SLC16A8, HSF5, ASPDH, RPL7P32, SLC26A5, ANKDD1B, TRAF5,
PAFAH1B1, EIF4E3, PPIEL, DAAM1, SECISBP2L, CTD-2623N2.3, RNF19A, ACAD11, RP4-630J13.1, EZH2P1, CCDC39, CPD, SPDYE8, TBC1D10C, YY2, EPHA1, H1-7, TMX3, NF1P8, LANCL1, RP11-585F1.6, ITGAV, ZNF846, ZNF229, COLGALT2,
PCDHGB1, ZNF302, ST3GAL5, WWC3, SH2D1A, SDR42E1P2, ARSB, CEACAM19, PXDN, RSF1, ZNF177, RALGAPB, MEI4, CTD-3051L14.13, OR5P2, MAP4K5, DNAJB14, IZUMO4, FPGT, CAPRIN2, SLC30A4, RC3H2, EFCAB14P1, CYB561D1, ZFC3H1,
RP11-347C12.8, ZNF225, AC016577.1, PRSS35, AKAP10, PCDHA3, TM7SF3, TMEM87B, STK38L, MED15P8, FBXL17, RP11-106M7.4, ARL6IP5, CEP290, ZNF582, CFL1P5, EXTL2, CTC-493P15.2, CPEB2, OR2C3, TM9SF3, PSAT1, BNIP3P9, LEPROT, MEF2A,
PREPL, CPE, E2F6P4, REEP3, MINDY2, SCAF11, GRIN3A, CCPG1, SRSF11, ATRN, ZNF10, RPS2P7, SORT1, ZNF248, ARID4B, ZNF84, NAP1L4P1, UBXN4, DNAJC10, RP11-611L7.2, ANKRD29, RPL23AP61, CRYGS, ODR4, TRPA1
